Disease: fragile X-associated tremor/ataxia syndrome
Species: Mus musculus
Database: Rat Genome Database disease ontology annotations
Description: A X-linked hereditary ataxia that is characterized by adult-onset progressive intention tremor and gait ataxia, has material basis in expanded trinucleotide repeat of the FMR1 gene that results in a toxic gain of function of FMR1 RNA.
Identifier: DOID:0050879
Synonyms: Fragile X Tremor Ataxia Syndrome; FXTAS; FXTAS syndrome
Parent terms: is a X-linked hereditary ataxia; is a fragile X syndrome; is a Tremor
Evidence codes: IAGP association of genotype and phenotype; IEP expression pattern; ISO sequence orthology

Genes annotated directly (2):
- Fmr1 (fragile X messenger ribonucleoprotein 1): IAGP from MouseDO; ISO from OMIM; ISO PMID:15876460; 2 more
- Sod1 (superoxide dismutase 1, soluble): IEP PMID:24418349
